Organism: Mus musculus
Source: miEAA, miRTarBase mature

microRNAs (8):
mmu-miR-3067-5p, mmu-miR-3062-5p, mmu-miR-466i-3p, mmu-miR-3108-5p, mmu-miR-329-3p, mmu-miR-874-3p, mmu-miR-129-5p, mmu-miR-362-3p

microRNA set: Pak6
